glycogen cell differentiation involved in embryonic placenta development (GO:0060709)
Mus musculus, miEAA, GO Annotations indirect mature

microRNAs (11):
- mmu-miR-155-5p
- mmu-miR-101a-3p
- mmu-miR-709
- mmu-miR-214-3p
- mmu-miR-150-5p
- mmu-miR-29b-1-5p
- mmu-miR-199a-3p
- mmu-miR-182-5p
- mmu-let-7b-5p
- mmu-miR-149-5p
- mmu-miR-342-5p
